Organism: Homo sapiens
Source: Enrichr library Virus-Host PPI P-HIPSTer 2020
Set type: human proteins that interact, or are predicted to interact, with a virus or viral protein
Resource: http://phipster.org/

Genes (50):
ARHGEF11, ARHGEF4, ATM, BAG3, BRCA1, BRD4, BRDT, CD8A, CDK2, CSNK2A1, CTNNB1, DAAM1, DIAPH1, EGFR, ELAVL1, ENAH, EP300, EVL, EZR, FASLG, FN1, GRB2, GSK3B, HSP90AA1, HSPA5,
ITGA4, LILRB1, LRRK2, PDE4D, PFAS, PSMD4, SFN, SIRT1, SRC, SRPK2, STAT1, STAT3, SYVN1, TARS1, TRIB3, U2AF2, VARS1, VCAM1, WASF1, YWHAB, YWHAE, YWHAG, YWHAH, YWHAQ, YWHAZ

Gene list: Human papillomavirus type 147 regulatory protein (gene: E2)
